Organism: Mus musculus
Source: Mouse Genome Informatics, Mammalian Phenotype annotations of single-gene genotypes

Genes whose perturbation gives this phenotype (4):
- Acss1 (acyl-CoA synthetase short-chain family member 1): Acss1<tm1Jsak>/Acss1<tm1Jsak> PMID:19187775
- Il6 (interleukin 6): Il6<tm1Kopf>/Il6<tm1Kopf> PMID:14988384
- Ncoa3 (nuclear receptor coactivator 3): Ncoa3<tm1.1Bwo>/Ncoa3<tm1.1Bwo> PMID:20534466
- Slc25a4 (solute carrier family 25 (mitochondrial carrier, adenine nucleotide translocator), member 4): Slc25a4<tm2Dwa>/Slc25a4<tm2Dwa> PMID:9207786

Further genes annotated to more specific terms (80):
Ache, Actn3, Adck2, Adrb2, Agl, Aldh2, Ank1, Apln, Aplnr, Ark2n, Bex1, Bub1b, Cacna1c, Cacna1s, Calm1, Cap2, Cav1, Cav2, Ccr5, Cd163, Cdk5rap1, Chchd10, Coa8, Col13a1, Coq8a,
Cox7a2l, Ctcf, Dcaf6, Des, Dhtkd1, Dmd, Eef1d, Fhl1, Gnao1, Gprasp3, Gyg1, Hba-a1, Hbb-b1, Il10, Jsrp1, Kcnj11, Lmna, Mcu, Mettl21c, Mir92b, Mlxip, Mrln, Mss51, Mterf2, Mtmr14,
Mybpc2, Myoz1, Nebl, Neu2, Nln, Npl, Orm1, Ostn, Pacsin2, Pfkm, Pnpla8, Ppard, Ppargc1b, Prkab2, Pus1, Pygm, Robo4, Sco2, Selenon, Sgcd, Slc16a3, Slc18a3, Slc25a25, Slc6a6, Slc6a8,
Smtnl1, Sprtn, Syne1, Ttn, Vgll2

Phenotype: abnormal exercise endurance
improved or impaired performance during controlled physical activity
Identifier: MP:0002332
Synonyms: abnormal exercise fitness
Parent terms: is a abnormal metabolism
Child terms with annotated genes: impaired exercise endurance (67); enhanced exercise endurance (15)
